Organism: Xenopus tropicalis
Source: Gene Ontology annotations
Aspect: biological process
Evidence codes: IBA biological aspect of ancestor; IEA electronic annotation

Genes annotated directly (3):
- dysf (dysferlin): acts upstream of or within, IEA
- sbno2 (strawberry notch homolog 2): acts upstream of or within, IEA | involved in, IBA
- syk (spleen tyrosine kinase): involved in, IBA

GO term: macrophage activation involved in immune response
A change in morphology and behavior of a macrophage resulting from exposure to a cytokine, chemokine, cellular ligand, or soluble factor, leading to the initiation or perpetuation of an immune response.
Identifier: GO:0002281
Synonyms: macrophage polarization involved in immune response
Parent terms: is a leukocyte activation involved in immune response; is a macrophage activation; part of myeloid cell activation involved in immune response
